Organism: Homo sapiens
Source: Probes & Drugs

Targets (11):
- ALDH1A1 (aldehyde dehydrogenase 1 family member A1): biochemical pActivity 4.45
- BLM (BLM RecQ like helicase): biochemical pActivity 5.0
- CYP1A2 (cytochrome P450 family 1 subfamily A member 2): biochemical pActivity 4.8
- CYP3A4 (cytochrome P450 family 3 subfamily A member 4): biochemical pActivity 4.6
- HPGD (15-hydroxyprostaglandin dehydrogenase): biochemical pActivity 4.55
- HSD17B10 (hydroxysteroid 17-beta dehydrogenase 10): biochemical pActivity 4.55
- KDM4E (lysine demethylase 4E): biochemical pActivity 4.55
- LMNA (lamin A/C): biochemical pActivity 4.5
- PARP1 (poly(ADP-ribose) polymerase 1): biochemical pActivity 6.41
- PARP15 (poly(ADP-ribose) polymerase family member 15): cellular pActivity 5.18
- PARP2 (poly(ADP-ribose) polymerase 2): biochemical pActivity 6.35

Compound: isoquinoline-1,5-diol
